# Ureterocele

Organism: Homo sapiens
Source: Harmonizome dataset DISEASES Text-mining Gene-Disease Association Evidence Scores 2025
Set type: disease
Association: gene-disease associations from automated text-mining of biomedical literature
Measurement: association by text-mining

OMIM mapping confirmed by DO. [LS]. (Human Disease Ontology, DOID_4022)

Genes (69):
- PAX2 (paired box 2)
- PTPRF (protein tyrosine phosphatase receptor type F)
- KLHL24 (kelch like family member 24)
- ZCCHC14 (zinc finger CCHC-type containing 14)
- FILIP1 (filamin A interacting protein 1)
- ROBO2 (roundabout guidance receptor 2)
- MCU (mitochondrial calcium uniporter)
- PAX8 (paired box 8)
- LHX1 (LIM homeobox 1)
- SLC20A1 (solute carrier family 20 member 1)
- TBX18 (T-box transcription factor 18)
- NPHP1 (nephrocystin 1)
- SF3B2 (splicing factor 3b subunit 2)
- AMH (anti-Mullerian hormone)
- EYA1 (EYA transcriptional coactivator and phosphatase 1)
- ANKRD11 (ankyrin repeat domain 11)
- MED15 (mediator complex subunit 15)
- ZNF157 (zinc finger protein 157)
- PTPRS (protein tyrosine phosphatase receptor type S)
- GNB1L (G protein subunit beta 1 like)
- UCN (urocortin)
- SCNN1G (sodium channel epithelial 1 subunit gamma)
- WHRN (whirlin)
- DSTYK (dual serine/threonine and tyrosine protein kinase)
- UFD1 (ubiquitin recognition factor in ER associated degradation 1)
- CRP (C-reactive protein)
- KANSL1L (KAT8 regulatory NSL complex subunit 1 like)
- TBX1 (T-box transcription factor 1)
- PCDH9 (protocadherin 9)
- ITGB4 (integrin subunit beta 4)
- FOXE1 (forkhead box E1)
- REN (renin)
- BBS10 (Bardet-Biedl syndrome 10)
- IYD (iodotyrosine deiodinase)
- KLK3 (kallikrein related peptidase 3)
- ZNF778 (zinc finger protein 778)
- SALL1 (spalt like transcription factor 1)
- TRAF7 (TNF receptor associated factor 7)
- EMX2 (empty spiracles homeobox 2)
- UMOD (uromodulin)
- BMP4 (bone morphogenetic protein 4)
- KCTD13 (potassium channel tetramerization domain containing 13)
- GATA3 (GATA binding protein 3)
- GDNF (glial cell derived neurotrophic factor)
- GFRA1 (GDNF family receptor alpha 1)
- EPHA7 (EPH receptor A7)
- EPHA4 (EPH receptor A4)
- PKHD1 (PKHD1 ciliary IPT domain containing fibrocystin/polyductin)
- FREM2 (FRAS1 related extracellular matrix 2)
- SLIT2 (slit guidance ligand 2)
- DHRSX (dehydrogenase/reductase X-linked)
- ITGA6 (integrin subunit alpha 6)
- CRKL (CRK like proto-oncogene, adaptor protein)
- TMEM87B (transmembrane protein 87B)
- CST3 (cystatin C)
- LGSN (lengsin, lens protein with glutamine synthetase domain)
- PLCXD1 (phosphatidylinositol specific phospholipase C X domain containing 1)
- NRIP1 (nuclear receptor interacting protein 1)
- HNF1B (HNF1 homeobox B)
- GTPBP6 (GTP binding protein 6)
- TNXB (tenascin XB)
- B2M (beta-2-microglobulin)
- FRAS1 (Fraser extracellular matrix complex subunit 1)
- BBS1 (Bardet-Biedl syndrome 1)
- ALDH1A2 (aldehyde dehydrogenase 1 family member A2)
- ALMS1 (ALMS1 centrosome and basal body associated protein)
- SLIT3 (slit guidance ligand 3)
- DACT1 (dishevelled binding antagonist of beta catenin 1)
- PPP1R12A (protein phosphatase 1 regulatory subunit 12A)
